Organism: Homo sapiens
Source: Enrichr library Jensen TISSUES (part 1 of 2)
Set type: genes or proteins expressed in a tissue or cell type
Resource: http://tissues.jensenlab.org/

Genes (4872):
AAAS, AAGAB, AAK1, AARS1, AARSD1, AASDH, AASDHPPT, AATF, ABCA2, ABCA7, ABCB1, ABCB9, ABCC1, ABCC10, ABCC2, ABCC3, ABCC4, ABCC5, ABCD1, ABCE1, ABCF1, ABCF3, ABHD15, ABI1, ABI2,
ABL1, ABL2, ABLIM1, ABLIM2, ABLIM3, ABRAXAS1, ABRAXAS2, ACAA2, ACACA, ACACB, ACAP2, ACAP3, ACAT1, ACBD3, ACBD5, ACBD6, ACD, ACIN1, ACLY, ACO2, ACOX1, ACSL3, ACSL4, ACSL5, ACSS2,
ACTL6A, ACTR8, ADAM10, ADAM17, ADAM32, ADAM9, ADAR, ADARB1, ADCY3, ADCY6, ADCY8, ADCY9, ADD1, ADD3, ADGRB3, ADGRE5, ADGRG1, ADGRG2, ADGRG6, ADM5, ADNP, ADRM1, ADSL, AEBP2, AFAP1,
AFDN, AFF1, AFF3, AFF4, AFG2A, AFTPH, AGAP1, AGAP3, AGFG1, AGGF1, AGO2, AGPS, AGTPBP1, AGTRAP, AHCTF1, AHCYL1, AHCYL2, AHDC1, AHI1, AHNAK, AHNAK2, AHSA1, AHSG, AIDA, AIF1L,
AIFM1, AIMP1, AIP, AJUBA, AK2, AKAP1, AKAP10, AKAP11, AKAP12, AKAP13, AKAP17A, AKAP6, AKAP8, AKAP8L, AKAP9, AKIRIN1, AKIRIN2, AKR1A1, AKT1, AKT1S1, AKT2, AKTIP, ALDH3A2, ALDOA, ALG1,
ALG3, ALG5, ALKBH5, ALKBH6, ALMS1, ALPI, ALPL, ALPP, ALS2, ALX1, ALYREF, AMBRA1, AMD1, AMER1, AMFR, AMIGO1, AMIGO2, AMOTL1, AMOTL2, AMPD2, ANAPC1, ANAPC2, ANAPC4, ANAPC7, ANGEL1,
ANK1, ANK3, ANKFY1, ANKHD1, ANKHD1-EIF4EBP3, ANKIB1, ANKLE2, ANKRD11, ANKRD12, ANKRD13D, ANKRD17, ANKRD26, ANKRD27, ANKRD28, ANKRD54, ANKS1A, ANKS6, ANKZF1, ANLN, ANP32A, ANP32B, ANTXR1, ANXA1, ANXA2, ANXA5,
AP1AR, AP1M1, AP1S1, AP2A1, AP2B1, AP2M1, AP2S1, AP3B1, AP3D1, AP4B1, AP4E1, AP5Z1, APAF1, APBA3, APBB1IP, APBB2, APC, APEH, APEX1, APEX2, API5, APIP, APMAP, APOL2, APPBP2,
APPL1, APRT, ARAF, ARAP1, ARAP3, ARCN1, ARF4, ARFGAP1, ARFGAP2, ARFGAP3, ARFGEF1, ARFGEF2, ARFGEF3, ARFIP1, ARFIP2, ARGLU1, ARHGAP1, ARHGAP11A, ARHGAP12, ARHGAP17, ARHGAP18, ARHGAP19, ARHGAP21, ARHGAP23, ARHGAP29,
ARHGAP32, ARHGAP35, ARHGAP39, ARHGAP4, ARHGAP42, ARHGAP45, ARHGAP5, ARHGDIA, ARHGEF1, ARHGEF10, ARHGEF11, ARHGEF12, ARHGEF16, ARHGEF17, ARHGEF18, ARHGEF2, ARHGEF28, ARHGEF3, ARHGEF40, ARHGEF5, ARHGEF7, ARID1A, ARID1B, ARID2, ARID3A,
ARID3B, ARID4A, ARID4B, ARID5B, ARK2N, ARL14EP, ARL3, ARL6IP4, ARL6IP6, ARMC1, ARMC10, ARMC5, ARMC7, ARMCX3, ARNT, ARNT2, ARPC1B, ARPC5L, ARPP19, ARRB1, ARVCF, ASAP1, ASAP2, ASCC1, ASCC2,
ASCC3, ASF1A, ASF1B, ASH1L, ASH2L, ASMTL, ASPH, ASPHD1, ASPM, ASPSCR1, ASS1, ASXL1, ASXL2, ATAD1, ATAD2, ATAD2B, ATAD3A, ATAD5, ATE1, ATF1, ATF2, ATF4, ATF6, ATF7, ATF7IP,
ATG13, ATG14, ATG16L1, ATG2A, ATG2B, ATG4B, ATG4D, ATG7, ATG9A, ATL2, ATL3, ATM, ATN1, ATP11A, ATP11B, ATP11C, ATP13A1, ATP13A3, ATP1A1, ATP1A2, ATP2A2, ATP2B1, ATP2B2, ATP2B4, ATP2C1,
ATP2C2, ATP5F1A, ATP5IF1, ATP5PF, ATP6AP2, ATP6V0A2, ATP6V0A4, ATP6V1A, ATP6V1H, ATP7A, ATR, ATRIP, ATRX, ATXN1, ATXN10, ATXN1L, ATXN2, ATXN2L, ATXN3, ATXN7L3, AUNIP, AUP1, AURKA, AURKB, AVEN,
AVL9, AXIN1, AXL, AZI2, B2M, B4DLE8, B4GALNT2, B4GALT1, BABAM1, BABAM2, BACH1, BAD, BAG1, BAG2, BAG3, BAG4, BAG6, BAHCC1, BAHD1, BAIAP2, BAIAP2L1, BANF1, BANP, BAP1, BARD1,
BASP1, BAZ1A, BAZ1B, BAZ2A, BAZ2B, BBX, BCAR1, BCAR3, BCAS2, BCAS3, BCCIP, BCKDK, BCL2L11, BCL2L12, BCL2L13, BCL2L2, BCL2L2-PABPN1, BCL3, BCL6, BCL7B, BCL7C, BCL9, BCL9L, BCLAF1, BCLAF3,
BCOR, BCORL1, BCR, BDP1, BECN1, BEGAIN, BEND3, BEND7, BET1, BET1L, BICC1, BICD1, BICD2, BIN1, BIN3, BIRC2, BIRC5, BIRC6, BLM, BLOC1S2, BLOC1S3, BLOC1S4, BLTP1, BLTP2, BLTP3A,
BLVRA, BLVRB, BLZF1, BMP2K, BMPR2, BMS1, BNC2, BNIP2, BNIP3, BNIP3L, BOD1L1, BOP1, BORA, BORCS5, BORCS6, BORCS8, BORCS8-MEF2B, BPTF, BRAF, BRAP, BRAT1, BRCA1, BRCA2, BRD1, BRD2,
BRD3, BRD4, BRD7, BRD8, BRD9, BRF1, BRF2, BRI3, BRI3BP, BRIP1, BRIX1, BRME1, BRMS1L, BROX, BRPF1, BRPF3, BRWD1, BRWD3, BSG, BST2, BTAF1, BTBD7, BTF3, BUB1, BUB1B,
BUB3, BUD13, BYSL, BZW1, BZW2, C14orf93, C19orf33, C19orf47, C1orf174, C1orf198, C1orf35, C1orf52, C1QBP, C2CD2, C2CD2L, C2CD3, C2CD5, C9orf78, CA9, CAAP1, CABIN1, CABLES1, CABLES2, CACTIN, CACYBP,
CAD, CALD1, CALM1, CALM2, CALM3, CALU, CAMK1D, CAMK2D, CAMK2G, CAMKK1, CAMKK2, CAMLG, CAMSAP1, CAMSAP2, CAMSAP3, CAND1, CANX, CAP1, CAPG, CAPN15, CAPRIN1, CAPRIN2, CAPZA1, CAPZA2, CARD14,
CARD6, CARHSP1, CARMIL1, CARMIL2, CARS1, CASC3, CASK, CASKIN2, CASP2, CASP3, CASP4, CASP9, CASQ2, CAST, CASZ1, CAT, CAV1, CAV2, CAVIN1, CAVIN2, CAVIN3, CBARP, CBFA2T2, CBFB, CBL,
CBLB, CBLL1, CBS, CBX1, CBX2, CBX3, CBX4, CBX5, CBX6, CBX8, CBY1, CC2D1A, CCAR1, CCAR2, CCDC102A, CCDC120, CCDC124, CCDC125, CCDC137, CCDC14, CCDC174, CCDC25, CCDC50, CCDC6, CCDC61,
CCDC66, CCDC86, CCDC88A, CCDC88B, CCDC88C, CCDC9, CCDC93, CCDC97, CCDC9B, CCNA2, CCNB1, CCNB1IP1, CCNB2, CCND3, CCNE1, CCNE2, CCNH, CCNK, CCNL1, CCNL2, CCNO, CCNT1, CCNT2, CCNY, CCNYL1,
CCPG1, CCT2, CCT3, CCT4, CCT8, CCZ1, CCZ1B, CD27, CD276, CD2AP, CD2BP2, CD44, CD55, CD58, CD59, CD83, CD99, CD99L2, CDAN1, CDC123, CDC16, CDC20, CDC23, CDC25A, CDC25B,
CDC25C, CDC26, CDC27, CDC37, CDC37L1, CDC40, CDC42BPA, CDC42BPB, CDC42EP1, CDC42EP2, CDC42EP4, CDC45, CDC5L, CDC6, CDC73, CDCA2, CDCA3, CDCA5, CDCA7, CDCA7L, CDCA8, CDH10, CDH13, CDK1, CDK10,
CDK11A, CDK11B, CDK12, CDK13, CDK14, CDK16, CDK17, CDK18, CDK19, CDK2, CDK5, CDK5RAP2, CDK7, CDK9, CDKAL1, CDKL5, CDKN1A, CDKN1B, CDKN1C, CDKN2AIP, CDR2, CDS2, CDT1, CDV3, CDYL,
CEBPG, CEBPZ, CELSR1, CELSR2, CELSR3, CEMIP2, CENPA, CENPB, CENPC, CENPE, CENPF, CENPH, CENPL, CENPN, CENPQ, CENPT, CENPU, CENPV, CEP128, CEP131, CEP135, CEP152, CEP164, CEP170, CEP170B,
CEP192, CEP250, CEP295, CEP350, CEP43, CEP44, CEP55, CEP57, CEP68, CEP72, CEP76, CEP78, CEP85, CEP95, CEP97, CEPT1, CERS2, CERT1, CETN2, CFAP410, CFDP1, CFL1, CFL2, CFTR, CGAS,
CGGBP1, CGN, CHAF1A, CHAF1B, CHAMP1, CHCHD3, CHCHD6, CHD1, CHD1L, CHD2, CHD3, CHD4, CHD6, CHD7, CHD8, CHD9, CHEK1, CHERP, CHLSN, CHML, CHMP2B, CHMP3, CHMP4B, CHMP5, CHMP6,
CHMP7, CHN1, CHORDC1, CHP1, CHRAC1, CHST15, CHTF18, CHTOP, CHUK, CIAO3, CIAPIN1, CIC, CILK1, CIMAP1D, CINP, CIP2A, CIPC, CIRBP, CIRSR, CIT, CITED1, CIZ1, CKAP2, CKAP2L, CKAP4,
CKAP5, CKB, CLASP1, CLASP2, CLASRP, CLCC1, CLCN2, CLCN7, CLDN12, CLEC16A, CLGN, CLIC3, CLINT1, CLIP1, CLIP2, CLK1, CLK2, CLK3, CLK4, CLMN, CLN3, CLN6, CLNS1A, CLPX, CLSPN,
CLTA, CLTC, CLTCL1, CLUH, CMBL, CMIP, CMSS1, CMTM4, CMTM6, CMTR1, CNKSR1, CNKSR3, CNNM2, CNNM3, CNNM4, CNOT1, CNOT12, CNOT2, CNOT3, CNOT4, CNP, CNTLN, CNTROB, COASY, COBL,
COBLL1, COG1, COG3, COG4, COG5, COG7, COIL, COLEC11, COMMD10, COPA, COPB2, COPE, COPG1, COPRS, COPS3, COPS5, COPS8, CORO1B, CORO7, CORO7-PAM16, COX17, CPAP, CPD, CPEB1, CPEB3,
CPEB4, CPLANE1, CPM, CPNE3, CPNE5, CPNE8, CPS1, CPSF1, CPSF2, CPSF3, CPSF4, CPSF6, CPSF7, CPT2, CRAMP1, CREB1, CREB3, CREB3L2, CREB5, CREBBP, CREBRF, CREBZF, CREM, CRIM1, CRIP2,
CRK, CRKL, CRNKL1, CRTC1, CRTC2, CRTC3, CRYBG1, CRYBG3, CSDE1, CSE1L, CSN1S1, CSNK1A1, CSNK1D, CSNK1E, CSNK1G1, CSNK1G2, CSNK1G3, CSNK2A1, CSNK2A2, CSNK2B, CSPP1, CSRP1, CSTF2, CSTF2T, CSTF3,
CTAG2, CTBP1, CTBP2, CTCF, CTDNEP1, CTDP1, CTDSP2, CTDSPL2, CTIF, CTNNA1, CTNNAL1, CTNNB1, CTNNBL1, CTNND1, CTPS1, CTPS2, CTR9, CTTN, CTTNBP2, CTTNBP2NL, CTU1, CTU2, CUEDC2, CUL1, CUL2,
CUL4A, CUL4B, CUL5, CUL7, CUL9, CUX1, CUX2, CWC22, CWC25, CWF19L2, CXADR, CXCR4, CXXC1, CYB5B, CYB5R3, CYBRD1, CYLD, CYSRT1, DAB2, DAB2IP, DAG1, DAGLB, DAP, DAP3, DAPK2,
DAPK3, DARS2, DAXX, DBF4, DBI, DBN1, DBNL, DBP, DBR1, DCAF1, DCAF11, DCAF12, DCAF15, DCAF5, DCAF6, DCBLD1, DCBLD2, DCK, DCLK2, DCLRE1A, DCLRE1C, DCP1B, DCP2, DCTN1, DCTN2,
DCTPP1, DCUN1D5, DCX, DDA1, DDB2, DDHD1, DDI2, DDR2, DDX1, DDX10, DDX11, DDX17, DDX20, DDX21, DDX23, DDX24, DDX27, DDX31, DDX39A, DDX39B, DDX3X, DDX41, DDX42, DDX46, DDX47,
DDX5, DDX50, DDX51, DDX52, DDX54, DDX55, DDX56, DDX59, DEAF1, DECR2, DEGS1, DEK, DENND1A, DENND1B, DENND2B, DENND4A, DENND4B, DENND4C, DENND5A, DENND5B, DENND6A, DENR, DEPDC1, DEPDC5, DEPTOR,
DERL1, DESI1, DFFA, DGCR2, DGCR8, DHCR7, DHPS, DHRS4, DHX15, DHX16, DHX29, DHX30, DHX33, DHX34, DHX36, DHX38, DHX57, DHX8, DHX9, DIAPH1, DIAPH3, DICER1, DIDO1, DIMT1, DIP2A,
DIP2B, DIS3, DIS3L, DIS3L2, DIXDC1, DKC1, DKFZP686D09174, DLG1, DLG2, DLG5, DLGAP4, DLGAP5, DLX2, DMAP1, DMBX1, DMD, DMRT3, DMTN, DMWD, DMXL1, DMXL2, DNAAF2, DNAH17, DNAH8, DNAJA1,
DNAJA2, DNAJA3, DNAJA4, DNAJB4, DNAJB6, DNAJC1, DNAJC15, DNAJC17, DNAJC19, DNAJC2, DNAJC21, DNAJC5, DNAJC6, DNAJC7, DNAJC8, DNAJC9, DNER, DNM1, DNM1L, DNM2, DNMBP, DNMT1, DNMT3A, DNMT3B, DNPH1,
DNTTIP1, DNTTIP2, DOCK1, DOCK10, DOCK11, DOCK4, DOCK5, DOCK6, DOCK7, DOCK8, DOCK9, DOK1, DONSON, DOT1L, DPF2, DPH2, DPM1, DPP10, DPYD, DPYSL2, DPYSL3, DR1, DRAP1, DROSHA, DSG1,
DSG2, DSN1, DSP, DST, DSTN, DTD1, DTL, DTNB, DTNBP1, DTX2, DTX3L, DUS2, DUS3L, DUSP14, DUSP16, DUSP9, DUT, DVL2, DVL3, DYNC1H1, DYNC1I2, DYNC1LI1, DYNC1LI2, DYNC2I1, DYRK1A,
DYRK2, DZANK1, E2F1, E2F2, E2F4, E2F7, E2F8, E4F1, EAF1, EAF2, EAPP, EBAG9, EBNA1BP2, ECD, ECE1, ECPAS, ECT2, EDC3, EDC4, EDF1, EEA1, EED, EEF1AKMT2, EEF1B2, EEF1D,
EEF1E1, EEF2, EEF2K, EEFSEC, EFCAB5, EFCAB7, EFHD2, EFNB1, EFR3A, EFR3B, EFTUD2, EGFR, EGLN1, EHBP1, EHBP1L1, EHD1, EHD2, EHD4, EHMT1, EHMT2, EI24, EIF1, EIF1AD, EIF2A, EIF2AK1,
EIF2AK2, EIF2AK3, EIF2AK4, EIF2B4, EIF2B5, EIF2D, EIF2S1, EIF2S2, EIF3A, EIF3B, EIF3D, EIF3E, EIF3F, EIF3G, EIF3H, EIF3I, EIF3J, EIF3K, EIF4A1, EIF4A3, EIF4B, EIF4E2, EIF4EBP1, EIF4EBP2, EIF4ENIF1,
EIF4G1, EIF4G2, EIF4G3, EIF4H, EIF5, EIF5A, EIF5B, EIF6, ELAC2, ELAVL1, ELAVL2, ELF1, ELF2, ELF3, ELF4, ELFN2, ELK1, ELK3, ELK4, ELL, ELL2, ELMO2, ELOA, ELOVL5, ELP1,
EMC4, EMD, EME1, EML3, EML4, EMSY, ENAH, ENGASE, ENKD1, ENO1, ENO2, ENOSF1, ENOX1, ENOX2, ENSA, ENTR1, ENTREP3, EP300, EP400, EPB41, EPB41L1, EPB41L2, EPB41L3, EPB41L4A, EPB41L5,
EPC1, EPC2, EPG5, EPHA2, EPHB2, EPHB3, EPHB4, EPM2AIP1, EPN1, EPN2, EPOP, EPPK1, EPRS1, EPS15, EPS15L1, EPS8, EPS8L1, EPS8L2, EPS8L3, ERAL1, ERBB2, ERBB3, ERBIN, ERC1, ERCC5,
ERCC6, ERCC6L, ERCC6L2, ERF, ERGIC3, ERI1, ERLIN1, ERMP1, ERO1A, ERP29, ERRFI1, ESCO1, ESCO2, ESF1, ESPL1, ESRP2, ESRRA, ESS2, ESYT1, ESYT2, ETFA, ETS2, ETV3, ETV4, ETV6,
EVI5, EVL, EVPL, EWSR1, EXO1, EXOC1, EXOC2, EXOC4, EXOC5, EXOC7, EXOC8, EXOSC1, EXOSC10, EXOSC2, EXOSC3, EXOSC4, EXOSC5, EXOSC9, EXPH5, EYA3, EYA4, EZH2, EZR, F11R, FAAP100,
FAAP20, FADD, FAF1, FAM110B, FAM110C, FAM111A, FAM114A1, FAM114A2, FAM117B, FAM120A, FAM133B, FAM13A, FAM156A, FAM156B, FAM171A2, FAM174C, FAM193B, FAM234B, FAM241B, FAM53A, FAM76B, FAM89B, FAM8A1, FANCA, FANCD2,
FANCE, FANCI, FANCM, FARP1, FARP2, FARSA, FAS, FASN, FASTKD2, FASTKD4, FASTKD5, FAT1, FBL, FBRS, FBRSL1, FBXL20, FBXO22, FBXO28, FBXO30, FBXO38, FBXO4, FBXO5, FBXO9, FBXW5, FCHO2,
FCHSD2, FDX1, FEN1, FER, FERMT1, FERMT2, FGD1, FGD6, FGFR3, FGFR4, FHIP1B, FHL2, FHOD1, FIGN, FIGNL1, FIP1L1, FKBP15, FKBP3, FKBP4, FKBP5, FLAD1, FLCN, FLG2, FLII, FLNA,
FLNB, FLOT1, FLVCR1, FLYWCH1, FLYWCH2, FMNL1, FMNL2, FMNL3, FMO2, FMR1, FN1, FNBP1, FNBP1L, FNBP4, FNDC3A, FNDC3B, FNIP1, FNTA, FNTB, FOLR1, FOSL1, FOSL2, FOXA1, FOXC1, FOXC2,
FOXD2, FOXI1, FOXJ2, FOXJ3, FOXK1, FOXK2, FOXL2, FOXM1, FOXO1, FOXO3, FOXO4, FOXP1, FOXP4, FPGS, FRA10AC1, FRK, FRMD4B, FRMD5, FRMD6, FRMD8, FRS2, FRYL, FSAF1, FSCN1, FSD1L,
FTH1, FTO, FTSJ1, FTSJ3, FUBP1, FUBP3, FUNDC1, FUNDC2, FXR1, FXR2, FYCO1, FYN, FYRD1, FYTTD1, FZD6, FZR1, G3BP1, G3BP2, G6PD, GAB1, GAB2, GABPA, GADD45GIP1, GAK, GAL,
GAPDH, GAPVD1, GAREM1, GART, GAS2, GAS2L1, GAS2L3, GAS6, GATA2, GATA6, GATAD2A, GATAD2B, GBF1, GCC1, GCC2, GCFC2, GCLC, GCN1, GDI2, GEMIN2, GEMIN4, GEMIN5, GEMIN6, GEMIN7, GEMIN8,
GFER, GFPT1, GFPT2, GGA2, GGNBP2, GIGYF1, GIGYF2, GINS2, GINS4, GIPC1, GIT1, GIT2, GKAP1, GLCCI1, GLE1, GLG1, GLI2, GLI3, GLI4, GLYR1, GMEB1, GMEB2, GMIP, GMNN, GMPS,
GNA11, GNAS, GNB1, GNG12, GNG5, GNL1, GNL2, GNL3, GNS, GOLGA1, GOLGA2, GOLGA3, GOLGA4, GOLGA5, GOLGB1, GOLIM4, GOLM2, GOLPH3L, GON4L, GORAB, GORASP1, GORASP2, GPAM, GPANK1, GPAT3,
GPATCH1, GPATCH2, GPATCH4, GPATCH8, GPBP1, GPBP1L1, GPHN, GPI, GPKOW, GPN1, GPR39, GPRC5A, GPRC5C, GPRIN1, GPS1, GPSM1, GPSM2, GRAMD1A, GRAMD1B, GRAMD2B, GRAMD4, GRB10, GRB2, GRB7, GRHL1,
GRIPAP1, GRK2, GRK5, GRK6, GRSF1, GRTP1, GRWD1, GSDMD, GSK3A, GSK3B, GSN, GTF2A1, GTF2B, GTF2E1, GTF2F1, GTF2F2, GTF2I, GTF2IRD1, GTF3C1, GTF3C2, GTF3C3, GTF3C4, GTPBP1, GTPBP4, GTSE1,
GULP1, GYS1, H1-10, H1-2, H1-3, H1-4, H1-5, H2AC20, H2AX, H2BC12, H2BC5, H2BW2, H3-4, H4C1, H4C11, H4C12, H4C13, H4C14, H4C15, H4C16, H4C2, H4C3, H4C4, H4C5, H4C6,
H4C8, H4C9, HABP4, HACD1, HACD3, HACL1, HADHA, HARS2, HASPIN, HAUS1, HAUS6, HAUS7, HAUS8, HAVCR1, HAX1, HBP1, HBS1L, HCFC1, HCN2, HDAC1, HDAC2, HDAC3, HDAC4, HDAC5, HDAC6,
HDAC7, HDGF, HDGFL2, HDLBP, HEATR1, HEATR3, HEATR5B, HEATR6, HEBP2, HECA, HECTD1, HECTD4, HECW2, HEG1, HELB, HELLS, HELZ, HELZ2, HERC1, HERC2, HERC4, HEXIM1, HEXIM2, HGS, HGSNAT,
HIBCH, HIGD1A, HILPDA, HINT3, HIP1, HIP1R, HIPK1, HIRA, HIRIP3, HIVEP1, HIVEP2, HJURP, HLA-A, HLA-DRB1, HLCS, HLTF, HM13, HMBOX1, HMBS, HMCES, HMG20A, HMGA1, HMGB1, HMGB2, HMGCS1,
HMGN1, HMGN3, HMGN4, HMGN5, HMGXB4, HMMR, HMOX1, HNRNPA1, HNRNPA2B1, HNRNPA3, HNRNPAB, HNRNPC, HNRNPD, HNRNPDL, HNRNPF, HNRNPH1, HNRNPH2, HNRNPH3, HNRNPK, HNRNPL, HNRNPLL, HNRNPM, HNRNPU, HNRNPUL1, HOMEZ,
HOOK1, HOOK2, HOOK3, HOXA5, HOXC10, HOXC9, HOXD9, HP1BP3, HPS5, HRAS, HRH1, HRNR, HS1BP3, HSBP1, HSD17B4, HSF1, HSFX1, HSFX2, HSP90AA1, HSP90AB1, HSP90B1, HSPA12A, HSPA1A, HSPA4, HSPA4L,
HSPA5, HSPA8, HSPA9, HSPB1, HSPB8, HSPBP1, HSPD1, HSPE1, HSPH1, HTATSF1, HTT, HUWE1, HYCC1, HYCC2, HYPK, IARS1, IBTK, ICAM1, ICE1, ICE2, ID2, IER3, IFI16, IFIH1, IFIT3,
IFITM2, IFNAR1, IFNAR2, IFT172, IFT22, IFT43, IFT54, IGDCC4, IGF1R, IGF2BP1, IGF2BP2, IGF2BP3, IGF2R, IGHMBP2, IK, IKBKB, IKBKG, IL17RA, IL1RAP, IL6ST, ILF2, ILF3, ILKAP, ILRUN, IMPA1,
IMPDH2, INCENP, INF2, ING5, INO80, INPP1, INPP4A, INPP5E, INPP5F, INPP5J, INPPL1, INSR, INTS1, INTS10, INTS12, INTS13, INTS3, INTS5, INTS6, INTS7, INTS8, IP6K1, IPMK, IPO11, IPO5,
IPO7, IPO8, IPO9, IQCB1, IQGAP1, IQGAP3, IQSEC1, IQSEC2, IRAK1, IRAK2, IRAK4, IREB2, IRF2BP1, IRF2BP2, IRF2BPL, IRGQ, IRS1, IRS2, IRX5, ISCU, ISG20L2, ISL2, ISOC2, IST1, ITFG2,
ITGA2, ITGA5, ITGAV, ITGB1, ITGB1BP1, ITGB3BP, ITGB4, ITGB5, ITIH1, ITPKB, ITPR1, ITPR2, ITPR3, ITPRID2, ITPRIP, ITPRIPL2, ITSN1, ITSN2, IVNS1ABP, IWS1, JADE1, JADE2, JADE3, JAG1, JAGN1,
JAKMIP2, JAZF1, JDP2, JKAMP, JMJD1C, JMY, JOSD1, JPH1, JPH2, JPT1, JPT2, JUN, JUNB, JUND, JUP, KALRN, KANK1, KANK2, KANSL1, KANSL2, KANSL3, KAT14, KAT5, KAT6A, KAT6B,
KAT7, KAT8, KATNA1, KATNB1, KATNBL1, KATNIP, KCMF1, KCNAB2, KCNK5, KCTD1, KCTD10, KCTD12, KCTD15, KCTD3, KCTD5, KDM1A, KDM1B, KDM2A, KDM2B, KDM3A, KDM3B, KDM4A, KDM4B, KDM5A, KDM5B,
KDM5C, KDM6A, KGD4, KHDC4, KHDRBS1, KHSRP, KIAA0232, KIAA0319L, KIAA0753, KIAA1191, KIAA1217, KIAA1549, KIAA1958, KIDINS220, KIF11, KIF13A, KIF13B, KIF14, KIF15, KIF18A, KIF18B, KIF1B, KIF1C, KIF20A, KIF20B,
KIF21A, KIF21B, KIF22, KIF23, KIF24, KIF26A, KIF2A, KIF2C, KIF3A, KIF3B, KIF4A, KIF5B, KIF7, KIF9, KIFAP3, KIFBP, KIFC1, KIFC3, KIRREL1, KLC1, KLC2, KLC3, KLC4, KLF10, KLF11,
KLF12, KLF13, KLF16, KLF3, KLF4, KLHL22, KLHL25, KLHL4, KMT2A, KMT2C, KMT2D, KMT2E, KMT5A, KMT5C, KNL1, KNOP1, KNSTRN, KNTC1, KPNA1, KPNA2, KPNA3, KPNA4, KPNA5, KPNA6, KPNB1,
KPRP, KRABD2, KRAS, KRI1, KRR1, KRT1, KRT10, KRT13, KRT14, KRT17, KRT18, KRT19, KRT2, KRT25, KRT7, KRT74, KRT8, KRT80, KRT9, KRTCAP2, KSR1, KTI12, KTN1, L1CAM, L3MBTL2,
L3MBTL3, LAMTOR1, LAP3, LARP1, LARP1B, LARP4, LARP4B, LARP6, LARP7, LAS1L, LASP1, LATS1, LATS2, LBH, LBR, LCK, LCOR, LDHA, LDHB, LDHC, LDLR, LDLRAP1, LEMD2, LEMD3, LEO1,
LGALS3, LGALSL, LHPP, LIFR, LIG1, LIG3, LIMA1, LIMCH1, LIMD1, LIMK1, LIMK2, LIMS2, LIN37, LIN52, LIN54, LIN9, LLGL2, LMBRD1, LMF2, LMNA, LMNB1, LMNB2, LMO7, LMTK1, LMTK2,
LNPEP, LNPK, LNX2, LOXL1, LPCAT4, LPIN1, LPIN2, LPIN3, LPP, LRATD2, LRBA, LRCH3, LRCH4, LRFN4, LRIF1, LRP10, LRP6, LRR1, LRRC1, LRRC40, LRRC41, LRRC47, LRRC59, LRRC8A, LRRC8D,
LRRFIP1, LRRFIP2, LRSAM1, LRWD1, LSG1, LSM11, LSM14A, LSM14B, LSR, LTBR, LTV1, LUC7L, LUC7L2, LUC7L3, LUZP1, LY75, LYAR, LYN, LYSMD3, LYST, M6PR, MACF1, MACIR, MACO1, MACROH2A1,
MAD1L1, MAD2L1, MAD2L1BP, MADD, MAF1, MAFG, MAFK, MAGEA1, MAGED2, MAK16, MALT1, MAML1, MAMLD1, MAP1A, MAP1B, MAP1S, MAP2, MAP2K1, MAP2K2, MAP2K3, MAP2K4, MAP2K5, MAP2K6, MAP3K1, MAP3K11,
MAP3K15, MAP3K2, MAP3K20, MAP3K21, MAP3K3, MAP3K4, MAP3K5, MAP3K6, MAP3K7, MAP3K8, MAP4, MAP4K2, MAP4K4, MAP4K5, MAP7, MAP7D1, MAP7D3, MAPK1, MAPK14, MAPK3, MAPK4, MAPK6, MAPK7, MAPK8, MAPKAP1,
MAPKAPK2, MAPKAPK5, MAPRE1, MAPRE2, MAPRE3, MAPT, MARCHF7, MARCKS, MARCKSL1, MARF1, MARK1, MARK2, MARK3, MARS1, MARVELD2, MAST2, MAST3, MASTL, MAT2A, MAT2B, MATK, MATR3, MAVS, MAX, MAZ,
MBD1, MBD2, MBD3, MBD4, MBD6, MBIP, MBNL2, MBOAT7, MBP, MCAM, MCL1, MCM10, MCM2, MCM3, MCM3AP, MCM4, MCM5, MCM6, MCM7, MCM8, MCM9, MCMBP, MCMDC2, MCPH1, MCRIP1,
MCRIP2, MCRS1, MCTP2, MDC1, MDFIC, MDH1, MDN1, MDP1, MEA1, MEAF6, MECOM, MECP2, MED1, MED12, MED12L, MED13, MED13L, MED14, MED15, MED16, MED17, MED18, MED19, MED23, MED24,
MED26, MED30, MED31, MED8, MEF2A, MEF2D, MEIS1, MELK, MEN1, MEPCE, MET, METAP2, METTL13, METTL16, METTL18, METTL22, METTL2B, METTL3, MEX3A, MEX3C, MEX3D, MFAP1, MFF, MFSD6, MGA,
MGME1, MGMT, MGRN1, MIA3, MIB2, MICAL1, MICAL3, MICALL1, MICALL2, MICU2, MID1, MID1IP1, MIDEAS, MIEF1, MIEF2, MIER1, MIER2, MIER3, MIF4GD, MIGA2, MIIP, MINDY1, MINDY2, MINDY3, MINK1,
MIOS, MIS18A, MIS18BP1, MISP, MITF, MKI67, MKNK1, MKNK2, MLF2, MLH1, MLKL, MLL4, MLLT1, MLLT10, MLLT3, MLLT6, MLST8, MLXIP, MLXIPL, MMACHC, MMGT1, MMP15, MMS19, MN1, MNAT1,
MNX1, MOCOS, MOCS2, MON1A, MON1B, MON2, MORC2, MORC3, MORF4L2, MOV10, MPDZ, MPG, MPHOSPH10, MPHOSPH6, MPHOSPH8, MPHOSPH9, MPLKIP, MPND, MPP1, MPP7, MPPH, MPRIP, MPST, MPZL1, MRC2,
MRE11, MRGBP, MRPL34, MRPS16, MRPS18B, MRTFA, MRTFB, MRTO4, MSANTD4, MSH3, MSH4, MSH6, MSI2, MSL1, MSL2, MSL3, MSLN, MSN, MSTO1, MTA1, MTA2, MTA3, MTBP, MTCL1, MTCL2,
MTDH, MTF2, MTFR1, MTFR1L, MTFR2, MTHFD1L, MTM1, MTMR1, MTMR12, MTMR14, MTMR2, MTMR3, MTMR6, MTMR9, MTOR, MTPAP, MTPN, MTRES1, MTREX, MTRR, MTSS2, MTUS1, MTX3, MUC1, MUC2,
MUC3A, MUM1, MUS81, MVB12A, MVD, MVP, MXRA7, MYADM, MYBBP1A, MYBL1, MYBL2, MYC, MYCBP2, MYG1, MYH10, MYH15, MYH9, MYL6, MYLK, MYNN, MYO10, MYO18A, MYO18B, MYO19, MYO1C,
MYO1D, MYO1E, MYO1H, MYO5A, MYO5B, MYO6, MYO9A, MYO9B, MYOF, MYPN, MYSM1, MZF1, MZT2B, N4BP1, N4BP3, NAA10, NAA15, NAA30, NAA38, NAA50, NAB1, NAB2, NACA, NACC1, NADK

Set: Cervical_carcinoma_cell
